Organism: Homo sapiens
Source: ChEA3 tissue library, cervix
Content: genes co-expressed with the factor in samples of this tissue

Co-expressed genes (300):
FOXL2 RHOV ROR2 OSBPL5 ATOH8 NKD2 RAB3IL1 PLIN4 GPER1 NHLH1 PHYHIP PRRX2 CBFA2T3 ZBED1 VASN SLC6A19 PVRIG2P SERPINH1 SGCA HSPB7 CACNB2 TSPYL2 GRINA CH507-42P11.8 CACNG3
RANBP3 LRFN1 CYB5R3 RTN4RL1 RNF126 MRPL23 GATA5 CCNP XAB2 WFS1 OAF CD81 RP11-174O3.1 TAF10 MAMLD1 CREB3L1 CXXC1 INPP5J CEBPA ESS2 SDF4 FGD1 RTN4R PRMT7 BCL9
POLRMTP1 DLX3 RP1-169K13.3 USP20 RP11-831H9.11 NOC2LP1 ATP6V0C RTN4RL2 BARX1 SORCS2 SLC25A6 AL034550.1 SNCG ABCC11 LDB1 RP11-317N8.4 RP11-80H5.5 FYN TFAP2A DUSP8 NKX2-1 EFNA2 RP11-159J3.1 CTD-2410N18.5 SOX18
HEY2 HOXD4 RP11-352E6.2 HPD CLPTM1 SELENOM DEAF1 GAL3ST2 TLX3 CITED4 CCDC116 PRICKLE3 AC009299.5 RPS16P9 FOXO6 LZTS2 NKX2-8 RP11-529A4.4 DAGLA CPLX1 PHLDA2 GPX4 LATS2 EHMT2 PEBP4
ISL2 SURF6 PRG2 LY6E CHRNE FZD2 ASMTL USF2 SALL4P1 RARG MMP15 RPL18P13 RP11-425L10.1 RPL23AP57 CCDC102A CBX4 RHBDD2 CHPF FAM171A2 CTC-554D6.1 GGN RP11-342M3.2 RPLP2P1 CLASRP KLF18
CACTIN TUBA8 NICOL1 RAB11FIP3 RP5-1061H20.3 HECTD3 BMP2 RWDD4P2 RPRM AC009133.22 ADAMTSL5 AC009336.19 ECEL1P2 ASS1P12 LRP3 SRIP3 AC009065.1 DHRSX TESK1 ZNF296 GADD45GIP1 GJD3 FAM174C CH507-9B2.2 PES1
TBX1 DRD4 POR BIN1 POLR2A OTX1 ASCC2 DMPK SH3PXD2A DDX54 GRAMD1A CTXN1 AC003006.7 PITX3 SCYL1 ZNF618 GOLGA8F TRIM6-TRIM34 ZBTB47 MGAT5B LRRC26 ATN1 PIP5K1C DNMT3L IRX3
SPATC1L BAMBI USP2 GOLGA8UP RPS2P35 LYPD3 SIX5 ALKBH7 STARD8 GDPD3 SELENOO FBXO31 RPL36 PIK3R2 SNX21 GET3 CD99L2 RP11-571M6.15 GALR3 IL17REL XTBD1P1 BPIFB4 MYOZ1 SBK2 TMEM151B
ZNF777 SART1 OSR2 MLF2 EMC6 CEBPD DMAP1 LEFTY1 CCDC169-SOHLH2 DDX23 MKRN4P ABTB2 SCAND1 INO80B WNT6 TPM2 CYCSP6 IMPDH1P10 CALY LONP1 CTB-162E12.1 ISM1 FOXA1 MAPK4 YBX1P2
MRPS34 SLC25A22 DLG2 HHIPL2 CCNO KRT8P33 SLC38A10 KLHL38 SAPCD2P3 STUB1 TLE5 NME4 MRPL41 LCNL1 KCTD2 ZNF202 ZNF335 GNB1L RBMXL2 EXOSC4 FDXR MIER2 IQSEC2 MRPL4 EGLN1P1
SNX19P3 RP1-179P9.3 MBD1 CSNK1G2 FAM78A KAT5 ZNF219 AMH TOE1 RP11-540D14.8 SPDEF ADI1 TRMT1 KCTD13 REEP6 SAT2 TEF H1-9P CCDC107 SPIRE2 IFITM3 IDH3G SLC45A4 SHANK3 NECTIN2
NR1H2 ASS1P4 RAB11B ZGLP1 UBXN6 MIF LHX3 DLG4 SNPH HMG20B USP36 DUS3L PUF60 AKAP17A RRP1 LMAN2 RP1-4G17.5 CROCCP1 VPS18 SOX12 GAMT TRIM3 ATG4D CBX8 PHRF1

Transcription factor: TBX3 (T-box transcription factor 3)
